microRNA set: negative regulation of extracellular matrix constituent secretion (GO:0003332)
Species: Rattus norvegicus
Database: miEAA, GO Annotations indirect mature

microRNAs (3):
rno-miR-29a-3p rno-miR-34a-3p rno-miR-34a-5p
